Organism: Homo sapiens
Source: Harmonizome dataset DISEASES Text-mining Gene-Disease Association Evidence Scores
Set type: disease
Association: gene-disease associations from automated text-mining of biomedical literature
Measurement: association by text-mining

Genes (25):
STK38, RING1, CD63, NAAA, PER3, CXCL5, PROM1, INS, CXCL10, ALB, CSH1, CSH2, VEGFA, ICAM1, VCAM1, ITGAL, CCL5, HBA1, PER1, HBA2, AHR, CCL3, CRP, GAD2, AKR1B1

Gene list: severe nonproliferative diabetic retinopathy
